Organism: Danio rerio
Source: Gene Ontology annotations
Aspect: biological process
Evidence codes: IBA biological aspect of ancestor; IDA direct assay; IEA electronic annotation; ISS sequence or structural similarity

Genes annotated directly (4):
- atg7 (ATG7 autophagy related 7 homolog (S. cerevisiae)): involved in, IEA
- gc (GC vitamin D binding protein): involved in, IBA
- ins (preproinsulin): acts upstream of or within, IDA PMID:19793957
- meak7 (MTOR associated protein, eak-7 homolog): involved in, ISS

Further genes annotated to more specific terms (62):
gdf15, kics2, rragcb, pak4, sirt2, cart1, jmy, sesn3, nuak2, cyp26a1, postnb, becn1, wdr45b, mios, mrap2b, wdr45, wdr59, rnf152, depdc5, spx, impact, wdr24, atg14, prkag2b, itfg2,
si:dkey-247m21.3, cart3, si:ch211-250g4.3, pex2, htr4, nupr1b, prkag3b, samtor, gcga, bcas3, cxcl8a, pak1, rptor, pak6b, pter, prkag2a, atf4a, nucb2a, rragd, atg5, sesn4, prkaa2, cyp2r1, tbc1d7, cpeb4a,
lepb, gabarapa, mboat4, prkaa1, si:ch211-191i18.4, oma1, bglapl, vps41, bglap, seh1l, nprl3, asns

GO term: response to nutrient levels
Any process that results in a change in state or activity of a cell or an organism (in terms of movement, secretion, enzyme production, gene expression, etc.) as a result of a stimulus reflecting the presence, absence, or concentration of nutrients.
Identifier: GO:0031667
Parent terms: is a response to stimulus
Child terms with annotated genes: response to dietary excess (2); response to nutrient (6); cellular response to nutrient levels (45); response to food (2); regulation of appetite (8); response to starvation (46); response to caloric restriction (1)
